Organism: Saccharomyces cerevisiae
Source: TFLink, small- and large-scale evidence

Targets (69):
INM2 MSS1 PDR1 NRG1 CRP1 HUT1 PAU4 GTT2 IMP2' MOT2 LOC1 PCS60 YCT1 CBP3 DCP2 OPY1 SAM4 UME6 HFI1 ERJ5 YCK1 YAP1 HXT16 TAF8 PCL1
HOF1 TRE2 URK1 EIS1 BAT2 PHM6 PFK27 PRP2 ANT1 NAT1 PDR17 SRP68 VAS1 WTM2 RCK2 MSC6 RTS3 EMP47 SCD6 ISM1 BET2 DPH1 SWI1 ETT1 PSR1
REH1 TFC3 ZTA1 MLS1 YUH1 KEG1 MKS1 FMP23 ARG80 IMP2 GPX2 UPC2 PHO5 PIN4 SMB1 MTF2 GYP6 ICT1 NET1

Transcription factor: STB4 (Stb4p)
